autosomal dominant nocturnal frontal lobe epilepsy
Mus musculus, Alliance of Genome Resources disease annotations

A frontal lobe epilepsy that is characterized by autosomal dominant inheritance with childhood onset of clusters of brief nocturnal motor seizures with hyperkinetic or tonic manifestations.

Identifier: DOID:0060681
Synonyms: ADNFLE; autosomal dominant epilepsy; ENFL; FAMILIAL SLEEP-RELATED HYPERMOTOR EPILEPSY; nocturnal epilepsy, frontal lobe type; nocturnal frontal lobe epilepsy
Parent terms: is a autosomal dominant disease; is a frontal lobe epilepsy
Child terms with annotated genes: autosomal dominant nocturnal frontal lobe epilepsy 1 (1); autosomal dominant nocturnal frontal lobe epilepsy 3 (1); autosomal dominant nocturnal frontal lobe epilepsy 4 (1); autosomal dominant nocturnal frontal lobe epilepsy 5 (1)
Evidence codes: IEA electronic annotation

Associated genes (1):
- Chrnb2 (cholinergic receptor nicotinic beta 2 subunit): implicated via orthology, IEA based on CHRNB2 (Hsa)

Further genes annotated to more specific terms (3):
Chrna2, Chrna4, Kcnt1
